GO term: glycyl-tRNA aminoacylation
Species: Schizosaccharomyces pombe
Database: Gene Ontology annotations
Description: The process of coupling glycine to glycyl-tRNA, catalyzed by glycyl-tRNA synthetase. The glycyll-tRNA synthetase is a class-II synthetase. The activated amino acid is transferred to the 3'-OH group of a glycine-accepting tRNA.
Identifier: GO:0006426
Parent terms: is a tRNA aminoacylation for protein translation
Child terms with annotated genes: mitochondrial glycyl-tRNA aminoacylation (1)
Aspect: biological process
Evidence codes: IEA electronic annotation

Genes annotated directly (1):
- grs1 (glycine--tRNA (Gly) ligase Grs1): involved in, IEA
